# fibrous ring of heart morphogenesis

Organism: Canis lupus familiaris
Source: Gene Ontology annotations
Aspect: biological process
Evidence codes: IEA electronic annotation

The developmental process by which a fibrous ring of heart is generated and organized.

Genes annotated directly (1):
- BMPR1A (bone morphogenetic protein receptor type 1A): involved in, IEA

Identifier: GO:1905285
Synonyms: anulus fibrosus of heart morphogenesis
Parent terms: is a tissue morphogenesis
